DNTTIP1 (deoxynucleotidyltransferase terminal interacting protein 1)
Homo sapiens, ChEA3 tissue library, lymphatic

Content: genes co-expressed with the factor in samples of this tissue

Co-expressed genes (300):
SPAG7, TFPT, UBE2M, PRDX5, CCDC124, RNF25, GPX4, NOP10, RPL28, GET3, MRPL47, CD81, TRAPPC1, VASP, PRMT1, GSTP1, FGF16, RNF130, RPS16, PFN4, AUP1, MAP1LC3C, RAD23A, RNF167, S100A6,
TMEM59, SYN1, ATOX1, SNRPD2, DCTN2, MAP7D1, WASHC3, ASIP, NTHL1, TH, SPMIP6, STX4, ZNF833P, DEFB124, UQCR10, EPO, RP11-730G20.2, MYL2, LRRC23, RP11-296A16.1, RP11-497J7.2, PABPN1L, TEX264, IGLV8-61, RP11-578F21.6,
INMT-MINDY4, TMEM39B, RASGEF1C, COX7A2, EIF2B3, CAPZB, RP11-146E13.5, RP5-874C20.8, AMPD1, PMF1-BGLAP, IGHV5-51, ARPC4-TTLL3, ATP5MF-PTCD1, S100A9, XPNPEP2, IRX6, TMEM219, RARRES2, SDF2L1, FRMPD4, TRAV16, PGC, SLN, FAIM2, RP3-369A17.6,
PRCC, THYN1, MFGE8, FCN3, ANXA11, C3, GLYATL2, RP11-343C2.11, MKX, BST2, OPTN, BCCIP, RTF2, PTPRN, MAPRE3, HCN2, PDRG1, OSMR, NCAPH2, HS3ST2, NAE1, CFAP46, PPIB, CHURC1-FNTB, SUGP1,
CDKN3, PGLS, MTIF3, EIF1, KCNQ4, LA16C-60H5.7, ATP6V0C, TREM2, PSD, HFM1, ENOX1, EFHB, PCYT1B, AURKC, LRRC24, AIMP1, PSME1, PMM1, THOC6, MCF2, ZNF572, RABAC1, GRIK5, MAGOH, MYF6,
DAZAP1, RANGAP1, ZNF622, EBF3, ARPC5L, TIMM13, INO80B, AC007192.4, LYG1, TNNT2, POP5, NMB, SLC6A9, PRPH, METTL9, GTF2F1, CCDC167, RAB2A, BLOC1S2, BEGAIN, RNF112, PRPF4, INTS10, TNNI1, ATP6AP2,
RAP1A, ECSIT, C11orf52, ST3GAL4, UQCRC1, TUFM, CORO2B, DRC10, TOR2A, NRBP1, NHEJ1, LOC102724594, C11orf68, MON1A, LGALS12, KCNK2, EXOSC5, GAL3ST1, THOP1, ZNF576, OCEL1, FXR2, SAT2, SPSB4, RBM34,
CRIP2, SDCBP, LXN, DNAAF11, TNNT1, ALKBH2, TJAP1, UNC45B, XAB2, TMIGD3, TRIM63, CABYR, MRPL53, ADGRB3, MARK4, MIR1199, PIWIL4, HDDC2, TBX6, MED24, BOLA3, GUK1, SLC25A3, STMN2, SLC4A3,
HPGDS, ASB9, ACTN2, PPP1R3F, AQP11, C7, SCYL1, UBE2J2, SGSM3, BEX1, UROD, ZNF653, TRIP10, MRPL17, PSME3, LENG1, SH3GL1P3, UQCC3, CTNNAL1, GFAP, JOSD2, ZNF34, TRDN, CLASRP, ERAL1,
NSMCE2, HMGN5, FOLR2, TMEM255A, TRAV8-2, EBF4, PTS, SLC25A12, CCDC61, ANKZF1, PDIA6, PEX14, EBNA1BP2, RRBP1, CAMLG, MAPKAPK2, MILR1, GEM, EIF2D, TRIM9, PSMB7, TYROBP, HYI, MRPS15, TLE5,
HAUS8, NUPR1, CCDC47, PSMC3IP, NPM2, IL20RA, NAP1L1, TIMM44, ACTR5, FKBP7, HSPBP1, RIMS4, C1orf50, CLTB, ZFP91-CNTF, GRIN2C, IMP4, BSPRY, AC002985.3, PTHLH, RABEPK, CTD-2369P2.10, SLC29A2, TNNI2, TMEM147,
RGS11, SERPINF1, DALRD3, MTMR14, ATN1, PTPMT1, CDK20, FGF1, FUBP3, USP39, PTPRA, GGT5, DDX24, MYBPC2, BUD31, SPAG4, RTN2, HTATIP2, SCAMP3, SEPTIN3, COPS6, DYRK4, PNPLA6, TDRD3, COPE
